Gene list: hif1a
Species: Homo sapiens
Database: Harmonizome dataset GeneRIF Biological Term Annotations
Description: hypoxia inducible factor 1, alpha subunit (basic helix-loop-helix transcription factor). This gene encodes the alpha subunit of transcription factor hypoxia-inducible factor-1 (HIF-1), which is a heterodimer composed of an alpha and a beta subunit. HIF-1 functions as a master regulator of cellular and systemic homeostatic response to hypoxia by activating transcription of many genes, including those involved in energy metabolism, angiogenesis, apoptosis, and other genes whose protein products increase oxygen delivery or facilitate metabolic adaptation to hypoxia. HIF-1 thus plays an essential role in embryonic vascularization, tumor angiogenesis and pathophysiology of ischemic disease. Alternatively spliced transcript variants encoding different isoforms have been identified for this gene. [provided by RefSeq, Jul 2011] (NCBI Entrez Gene Database, 3091)
Set type: biological term
Association: gene-biological term associations from literature-supported statements describing functions of genes
Measurement: association by literature curation

Genes (51):
ACE ACTN3 APLN AR ARNT BIRC5 BOK CASP3 CD34 CDK8 CDKN2A CXCL12 CXCR4 DPYSL3 EGLN1 EP300 EPAS1 EPHX1 ESR1 FGF2 FSCN1 GSTP1 HBEGF HIF1A HIF1AN
HSF4 HSPA8 MAPK1 MAPK3 MGMT MIR138-1 MIR199A1 MIR210 MMP1 MMP2 MTOR NDRG1 NFATC2 PAN2 PDGFA PDK2 PEPD PGF PIM2 PROK1 PTGS2 RWDD3 STUB1 VEGFA VEGFC
VHL
